# kin-2

Organism: Caenorhabditis elegans
Source: WormEnrichr library PPI Hubs BioGRID 2018
Set type: interaction partners of the named gene

Genes (17):
- adh-1 (Alcohol dehydrogenase 1)
- C18B2.5 (G domain-containing protein)
- ctsa-4.2 (Carboxypeptidase)
- ebp-3 (EB1 C-terminal domain-containing protein)
- F01G4.6 (Phosphate carrier protein, mitochondrial)
- F21F12.1
- F38E9.1 (PLCXc domain-containing protein)
- kbp-5 (KNL (kinetochore null) Binding Protein)
- M142.5 (AD domain-containing protein)
- nhr-137 (NR LBD domain-containing protein;Nuclear receptor)
- nhr-48 (Nuclear hormone receptor family member nhr-48;Nuclear receptor domain-containing protein)
- ret-1 (Reticulon-like protein)
- sike-1 (FGFR1 oncogene partner 2 homolog)
- T04F3.1 (Aminotransferase class I/classII large domain-containing protein)
- Y102A11A.2 (Chromatin-remodeling ATPase INO80)
- Y102A11A.3 (Protein unc-13 homolog A)
- Y69H2.7 (ATP-dependent DNA helicase)
